Gene set: CEFAMANDOLE SODIUM
Species: Homo sapiens
Database: Harmonizome dataset DGIdb Drug Targets 2026
Link: https://dgidb.org/results?searchType=drug&searchTerms=CEFAMANDOLE SODIUM
Set type: drug
Association: protein-drug associations by data aggregation and curation
Measurement: association by data aggregation

Genes (14):
PTPN7, PIN1, TDP1, GLS, WRN, POLH, APEX1, POLB, PLK1, POLI, POLK, BAZ2B, KDM4A, EHMT2
